Organism: Homo sapiens
Source: MSigDB 2026.2.Hs, Reactome pathways

Members (90):
ABCA10, ABCA12, ABCA2, ABCA3, ABCA4, ABCA5, ABCA6, ABCA7, ABCA8, ABCA9, ABCB1, ABCB10, ABCB4, ABCB5, ABCB6, ABCB7, ABCB8, ABCB9, ABCC1, ABCC10, ABCC11, ABCC2, ABCC3, ABCC4, ABCC5,
ABCC6, ABCC9, ABCD1, ABCD2, ABCD3, ABCF1, ABCG1, ABCG4, ABCG5, ABCG8, ADRM1, APOA1, CFTR, DERL1, DERL2, DERL3, EIF2S1, EIF2S2, EIF2S3, ERLEC1, ERLIN1, ERLIN2, KCNJ11, OS9, PEX19,
PEX3, PSMA1, PSMA2, PSMA3, PSMA4, PSMA5, PSMA6, PSMA7, PSMB1, PSMB2, PSMB3, PSMB4, PSMB5, PSMB6, PSMB7, PSMC1, PSMC2, PSMC3, PSMC4, PSMC5, PSMC6, PSMD1, PSMD11, PSMD12, PSMD13,
PSMD14, PSMD2, PSMD3, PSMD6, PSMD7, PSMD8, RNF185, RNF5, RPS27A, SEL1L, SEM1, UBA52, UBB, UBC, VCP

Gene list: REACTOME_ABC_FAMILY_PROTEIN_MEDIATED_TRANSPORT
ABC-family protein mediated transport
Exact source: R-HSA-382556
